CHST3-related skeletal dysplasia ORPHA:263463
Homo sapiens, Enrichr library Orphanet Augmented 2021

Set type: genes associated with a disease
Resource: http://www.orphadata.org/

Genes (101):
- RAI14 (retinoic acid induced 14)
- APBB2 (amyloid beta precursor protein binding family B member 2)
- LARP6 (La ribonucleoprotein 6, translational regulator)
- RASSF8 (Ras association domain family member 8)
- YAP1 (Yes1 associated transcriptional regulator)
- LIFR (LIF receptor subunit alpha)
- WWTR1 (WW domain containing transcription regulator 1)
- PLS3 (plastin 3)
- PHLDB1 (pleckstrin homology like domain family B member 1)
- NR2F2 (nuclear receptor subfamily 2 group F member 2)
- OSMR (oncostatin M receptor)
- FERMT2 (FERM domain containing kindlin 2)
- CCND1 (cyclin D1)
- CCN2 (cellular communication network factor 2)
- TANC1 (tetratricopeptide repeat, ankyrin repeat and coiled-coil containing 1)
- GPC1 (glypican 1)
- TJP1 (tight junction protein 1)
- GPR161 (G protein-coupled receptor 161)
- ADCY6 (adenylate cyclase 6)
- GNG12 (G protein subunit gamma 12)
- CD276 (CD276 molecule)
- HSPA12A (heat shock protein family A (Hsp70) member 12A)
- FKBP9 (FKBP prolyl isomerase 9)
- MYO1B (myosin IB)
- CCN1 (cellular communication network factor 1)
- NUAK1 (NUAK family kinase 1)
- LAMB1 (laminin subunit beta 1)
- CAVIN1 (caveolae associated protein 1)
- SNAI2 (snail family transcriptional repressor 2)
- SNX7 (sorting nexin 7)
- MAP1B (microtubule associated protein 1B)
- PTPN21 (protein tyrosine phosphatase non-receptor type 21)
- PFN2 (profilin 2)
- FIGN (fidgetin, microtubule severing factor)
- NAV2 (neuron navigator 2)
- PTPRG (protein tyrosine phosphatase receptor type G)
- SYDE1 (synapse defective Rho GTPase activating protein 1)
- SCARA3 (scavenger receptor class A member 3)
- ARHGEF17 (Rho guanine nucleotide exchange factor 17)
- SMARCA1 (SNF2 related chromatin remodeling ATPase 1)
- TENM3 (teneurin transmembrane protein 3)
- CDR2L (cerebellar degeneration related protein 2 like)
- DLG5 (discs large MAGUK scaffold protein 5)
- PPFIBP1 (PPFIB scaffold protein 1)
- COL4A2 (collagen type IV alpha 2 chain)
- PARVA (parvin alpha)
- DENND2B (DENN domain containing 2B)
- RND3 (Rho family GTPase 3)
- BCAR1 (BCAR1 scaffold protein, Cas family member)
- PTPRF (protein tyrosine phosphatase receptor type F)
- LIMCH1 (LIM and calponin homology domains 1)
- EPHA2 (EPH receptor A2)
- MAGI1 (membrane associated guanylate kinase, WW and PDZ domain containing 1)
- DDAH1 (dimethylarginine dimethylaminohydrolase 1)
- ENAH (ENAH actin regulator)
- AMOTL2 (angiomotin like 2)
- GLI2 (GLI family zinc finger 2)
- LAMC1 (laminin subunit gamma 1)
- SH3BP4 (SH3 domain binding protein 4)
- COL12A1 (collagen type XII alpha 1 chain)
- TTC23 (tetratricopeptide repeat domain 23)
- DAG1 (dystroglycan 1)
- S100A16 (S100 calcium binding protein A16)
- FLNC (filamin C)
- EPB41L1 (erythrocyte membrane protein band 4.1 like 1)
- MID1 (midline 1)
- FKBP10 (FKBP prolyl isomerase 10)
- FSTL1 (follistatin like 1)
- NCKAP1 (NCK associated protein 1)
- MPDZ (multiple PDZ domain crumbs cell polarity complex component)
- COL4A5 (collagen type IV alpha 5 chain)
- FRMD6 (FERM domain containing 6)
- LRIG3 (leucine rich repeats and immunoglobulin like domains 3)
- RHBDF1 (rhomboid 5 homolog 1)
- GNA11 (G protein subunit alpha 11)
- DST (dystonin)
- COL4A1 (collagen type IV alpha 1 chain)
- SH3D19 (SH3 domain containing 19)
- GPX8 (glutathione peroxidase 8 (putative))
- CAP2 (cyclase associated actin cytoskeleton regulatory protein 2)
- DAB2IP (DAB2 interacting protein)
- TEAD1 (TEA domain transcription factor 1)
- FAT1 (FAT atypical cadherin 1)
- OBSL1 (obscurin like cytoskeletal adaptor 1)
- DCBLD2 (discoidin, CUB and LCCL domain containing 2)
- PTPN14 (protein tyrosine phosphatase non-receptor type 14)
- PPIC (peptidylprolyl isomerase C)
- CHST3 (carbohydrate sulfotransferase 3)
- NXN (nucleoredoxin)
- SH3PXD2B (SH3 and PX domains 2B)
- EGFR (epidermal growth factor receptor)
- DOCK1 (dedicator of cytokinesis 1)
- RBFOX2 (RNA binding fox-1 homolog 2)
- PRRG1 (proline rich and Gla domain 1)
- ANTXR1 (ANTXR cell adhesion molecule 1)
- GPR176 (G protein-coupled receptor 176)
- CNN3 (calponin 3)
- LAMB2 (laminin subunit beta 2)
- RASAL2 (RAS protein activator like 2)
- KIRREL1 (kirre like nephrin family adhesion molecule 1)
- LRP4 (LDL receptor related protein 4)
